Organism: Mus musculus (genes given as human orthologs)
Source: Harmonizome dataset Allen Brain Atlas Adult Mouse Brain Tissue Gene Expression Profiles
Set type: tissue
Association: gene-tissue associations by differential expression of gene across tissues
Measurement: gene expression by in situ hybridization

High expression (1239):
DNAJC8, SUMO1, BNIP5, VCP, DCTN3, EIF2B1, PAK5, KLK5, ACSM3, SUPT6H, OXSM, MEDAG, CAMSAP2, TCEAL9, GOLGA2, HSPA2, IPO7, PPM1K, DGKE, PITX1, BMX, SPIN1, POLB, DYNC1H1, ATP6V1B2,
INPP5D, ZFP91, RELCH, PRKCSH, WDR12, CEACAM19, VPS26C, VGLL4, NCDN, ASIC4, CDK8, ZNF507, CKAP5, MAP6, EXTL1, SOAT2, SSNA1, RBM5, TIMM29, KLF12, RBM15B, DPF1, ZNF239, BMF, APBB3,
LOC102723545, NDRG3, ZBTB45, CTNND2, PAK1, MRPS17, SNW1, FAM216A, DNAJC13, SACK1G, ATP8B2, DPY19L1, SGSM3, SMARCC2, TMEM151A, CTDNEP1, PLA2G4E, XTBD1, SNRNP35, TECPR2, UBE4B, CELSR3, FAM131B, DDRGK1, RPUSD1,
TRAK2, CNOT10, TXN2, MRPL40, CORO1B, PCID2, BTRC, WWC1, PPIC, BMP1, LARS1, E2F7, PMM1, BRK1, DISP2, PNISR, SRSF6, CELF3, PDCD4, BOLA1, CELSR2, RAB12, LRRC41, CSTF3, EFHD2,
IMP3, CABIN1, PPP1R3C, PACS1, RAPH1, TBL1XR1, OLFM2, PSMB3, PAOX, DRAP1, TMEM38A, PCSK2, SACK1D, TTLL1, C5orf34, CNOT7, MAN2A1, VIRMA, MFAP1, C2orf69, MAN1A2, CHKA, PTH1R, CHRM3, XAB2,
EGLN1, SRPK2, RANBP3, DYM, RBM7, UNC50, YWHAH, RAB1A, WDR48, TBC1D22B, UBE2G1, GADD45A, ZNF148, HDAC4, LRRC57, G2E3, APLP2, RNMT, CCKAR, TLNRD1, CBX4, ORC6, CLINT1, MYO9A, TMEM81,
HERC3, EP300, FBF1, CELA2A, SBNO1, AMMECR1L, BOD1, EMC4, CHRND, ARFIP2, RBP2, ATRX, ARID4A, CSGALNACT1, XPO5, ZNF25, RNF146, HCFC2, TARDBP, TPPP, IGSF8, ADAP1, ZFYVE27, PHF12, RTL6,
SNF8, RNF4, AK1, CHD5, ACTR2, METTL3, GATAD2B, HPGDS, LIPI, FBXO22, CASC3, ATL2, SSB, LRRC4C, FXR1, CLDN17, COMMD3, MPRIP, MFSD11, MRAS, TOR1AIP2, FOXS1, RALGAPA1, PPP1R21, ZC3H18,
HTRA3, MAGI2, YTHDF1, CAPN5, RXYLT1, KIF22, AKNAD1, SELENOK, KATNAL1, STK38, EIF3C, TM4SF5, MBD1, MMP16, CCT5, NCOR2, GABRA1, IRF2BPL, BEGAIN, PALM2AKAP2, CLPS, SH3BGRL3, STARD8, PCSK9, RAB3GAP2,
ENSA, RASSF3, FKRP, DPP3, DTNB, SEC63, ICA1, RNF103, ST6GAL2, LIMCH1, CRY2, BORCS6, DBX2, TOP1, DNAJB12, UVRAG, STRAP, DHH, ADGRL2, GOLGA4, RSPH4A, DBR1, TPRG1L, PEBP1, DLGAP2,
CCNT1, DACT2, DNASE1L2, PUM2, AIP, KLC1, TSN, FAM110D, SV2B, SMG9, UQCC2, RAB11FIP2, TLCD3A, ARIH2, BRWD3, PCLO, INSYN1, STARD3, KARS1, PRKCB, FBXL19, PPP1R37, UTP14A, TAF2, CDCA3,
CUBN, DLGAP3, METTL23, ATG9A, DYRK1A, PFKL, SKAP1, DOLPP1, DKC1, ARL14EP, JMJD4, OPCML, PRR16, IL18, NME7, FKBP15, PLD4, SETD2, TPR, DCAF12L2, RAB6A, KLHL2, SYNPO2L, INPP4A, TMEM120B,
THOP1, TMEM45A, LRRC59, LRRC73, TMEM42, PLK5, TAF4, STAT4, GADD45B, UBE2C, NUDT3, TMEM116, ARK2C, KCNB1, BAG4, MAT2B, ZNF469, CDC27, YKT6, MYLK3, TMEM106B, ADIPOQ, LNPEP, NFYB, ZNF771,
OSTM1, GGT6, SEL1L3, IGFN1, B4GALT6, SNX13, ZHX2, TRIM11, HES5, MYRIP, CER1, RNF214, KCNQ2, TMEM184C, TXNDC2, CHMP7, FAM193A, MCRIP2, NOL3, PPP1R3F, PCDHB4, FUT1, GNRHR, GPR158, ITSN2,
CMAS, AOC3, CEBPE, RNF145, FHIP2A, CFAP57, ARNT2, ZBTB18, ARFGEF3, PDHB, DPPA5, SUSD4, MACROH2A2, TINAGL1, PAK6, DDN, FANCG, TTC23, DHRS3, CFAP36, PIAS4, DACH2, SEPHS2, DNAJC21, SFXN3,
SEPTIN1, REG1A, GADL1, ARHGEF2, RBBP4, TMED6, INHBE, FOXK1, COX4I1, AP1AR, GRIA3, TRUB2, TAP2, MTIF3, PSTPIP1, WDR26, GPR20, ZCCHC3, ABHD14A, STUM, GIPC1, GDAP1L1, EIF3A, UBE2B, COL20A1,
P2RX4, ZMYND15, NECTIN2, OTUD4, PROKR1, PROCR, ZNF12, DPH2, GNB1, TADA1, SLC38A12, CDCA8, TRMT61A, C1QTNF7, MIDN, TMEM60, GNL2, SYNGR2, TGFBR3, KLHL6, FEZF2, RUFY1, CNOT1, CCR9, TSPAN5,
TREM2, PYROXD1, ACBD5, EXT2, ZNF280B, EMC6, SMNDC1, CHMP4C, CLDN9, SERPINA7, NOAZFP, STAP1, SELENOW, RILPL2, CTU1, POMK, TUBGCP2, SORL1, CAMP, KAT7, NEGR1, ARFIP1, ZGPAT, MAFF, SH2D4B,
CCIN, HNRNPUL2, IFRD1, CUL9, THPO, ANKRD34A, DNAJA2, MYO1B, DMTF1, ODAPH, KPNA1, RAD51, CYLD, UBR3, TMPRSS11E, KCNV1, RAB5IF, PRSS16, CTDP1, TFCP2, SEC16A, CCDC88A, KAT2A, MAN1C1, VAPA,
UTP25, CYP24A1, PPT2, SAE1, ULK4, HNRNPU, WDR33, CASTOR2, WRAP73, BRAP, CPLANE1, EIF1AY, MLLT3, ASXL3, PPIP5K2, NCAPD2, LUC7L2, SORBS2, PGBD1, ARMCX3, LIG3, TIPE2, CHRAC1, DLGAP1, MOB1B,
DENND4A, RAB5A, PAPOLB, RTN4RL1, RBM34, ZSCAN12, TBP, TMEM221, TP53I11, FBN2, SPAG7, CERS5, RPF2, GPATCH1, KDM4B, CXCL17, HEG1, PGM2L1, C11orf68, TUT1, MSH4, C1orf185, PCDHB15, TMCC2, DTWD1,
DCBLD2, DPEP3, CACNG2, TMEM196, GRIK5, OSCP1, ELP5, NOXA1, TMT1A, OPN1SW, DLG4, NTRK2, FRS2, ARL5A, CADPS, TTC14, MAPK4, CLEC4F, FAM171A2, ARF3, NKAPL, TGFBR1, RAB17, ENC1, AVIL,
ELOA, ECHDC2, CYB5D1, TTLL11, TBXT, KDM5C, CALHM6, NAA60, DRP2, WASF2, NCOA1, BRF1, CDK10, BSND, TUBGCP3, FZD3, HMGCL, GRID1, MRPL21, APP, HAPSTR1, OIP5, MYSM1, USP19, HAAO,
POU5F1, CDC42SE2, CRYBB1, NDST2, PRELID2, MOB1A, HAO2, PSMD2, LRWD1, XRCC4, TGM4, CXCL3, KLF10, PSORS1C2, F2RL1, OSGIN2, GSDMA, HMGCLL1, ZNF292, PPP2R5E, NT5C, SEC24C, UBP1, AQP2, ADCY9,
CCDC9, TSEN34, DR1, MBNL3, HMBS, CYTL1, KRT82, PADI4, CCDC83, FBXO44, FGL1, VASN, CCNG2, KIAA0319, FGFR1OP2, TG, PTGIR, FXYD7, PNRC2, LRRTM3, CDK6, MARCHF1, ANAPC13, NOP2, SYNJ2,
MRPL58, MTBP, FGF1, IL23A, EDA2R, PPM1G, TMEM11, HOXB1, SCMH1, ACAP1, OCIAD2, ARL5C, RANBP10, BRIP1, MED1, PGRMC2, TMEM109, SLC4A10, GNB5, SLC1A1, YWHAZ, MED24, BLTP3B, AGGF1, FYRD1,
LEMD2, PIK3R1, MAN2A2, SKAP2, SNUPN, BCL2L2, FOXF2, ETFA, UXS1, ZC3H4, OSGEP, COPG1, VWA2, RASAL3, CD7, SNX3, JSRP1, ARPP19, ADAD1, EPC2, KIFAP3, SOX30, IL17A, DPP8, SLC25A51,
TCOF1, SVIL, PWWP2A, FADD, MLLT1, PTGES, ABCF2, ANKRD16, SSR2, IL1RAPL2, EPOP, HOXB8, RLN1, TLR1, NCAPG, KIAA0513, BAZ1B, YY1, CCDC117, SHC2, ASPSCR1, QTMAN, MORC2, PCK2, TEP1,
REPS2, VKORC1L1, TMEM106A, TMEM132D, SMAD3, C10orf90, SOAT1, ADRA1D, ASB7, GPR18, LTK, ALX1, PNLIPRP2, CNTN3, PCK1, BLOC1S2, ZSCAN30, RGS4, KLK9, SLC9A9, OLFM1, ATOH8, NECTIN3, PPP1R1A, DUSP18,
HLX, CHD8, CXCR6, CACNB1, ARHGAP17, UNC45A, ZBTB2, NOL4, CUEDC1, SLC75A1, RNF217, MAP7, MRPS23, ARL6IP5, CNNM3, AGAP2, ZCWPW2, FGF4, HAUS5, ANKRD46, POFUT4, PDZRN4, GCC2, KLHDC1, GCA,
PCGF2, FBXL5, XPNPEP1, DRC9, RBM11, EGLN3, TTLL7, DENND1A, SLC35G6, TMEM218, LRATD1, BNIP3, ZFP37, ACAD10, HNRNPF, SETDB1, VIP, NEURL4, DUOXA2, ERF, ULBP1, FBXO21, FAM168B, TCEA3, SERP2,
F13B, FBRSL1, DNASE1L1, SMPD4, SEPTIN6, HSPA4, SMAGP, ZNF623, MPV17L, PDK1, GRAMD1B, KCNMA1, SPACA4, ACVR1C, DHX38, BCAS2, PARP14, TRMT5, MYCT1, DPY30, DYRK1B, OOSP2, DCTN6, LSM6, KLHL28,
SART1, NHERF4, MEF2A, TMEM263, B3GNT1, OSBPL11, BLM, ZFP36L2, NUDT9, TFAP2C, SPPL2C, SRFBP1, ZNF22, PAM, MAP9, SNX7, PER2, ARHGAP26, PHF8, SLC30A3, CHAC2, ZDHHC8, ZNF628, IGFBPL1, LTB,
TMEM175, PREX1, POLDIP2, SDF2L1, ADTRP, IGFBP6, DFFB, CCDC92, SPIDR, B2M, FAM124A, RGL3, SLC60A1, CDK11A, DRC4, SUPV3L1, CYP11A1, CDH10, SMARCC1, GIGYF2, CBLN2, GLYCTK, PRM3, CFAP91, SUGP2,
MORN3, ABCB9, FETUB, SPOP, SNX10, CNBD2, NNMT, EYA4, KRT24, MIB1, CCHCR1, TNFRSF11A, TXLNA, OR10P1, LZIC, SPP2, F13A1, HOXA7, NUAK1, EFNB1, TOM1L2, RPL31, TSPAN15, SAFB, LAMP5,
FAM171A1, RSRC1, CDH20, ADGRL1, PEX10, ARHGAP19, AURKA, RRAGD, EXTL3, PLA2G4B, GSC2, SLC44A3, CASP8, IRX6, GGA1, SLITRK1, MCEE, FAM228A, AMBP, ICAM2, NFATC4, ANGPT1, LOC728392, EVC2, LANCL1,
SOX8, TXLNB, NELFE, MNX1, SPRY2, DIO2, POLR2H, DMGDH, POP1, CENPC, POC1A, GFRA3, NET1, LRRC8B, AGA, ZNF250, FGF21, NIM1K, FCER2, HHIPL1, SNTB2, TTBK1, PRR9, ASGR2, MYBPC3,
FBXL20, CD300LD, MPIG6B, ZNF446, SUPT3H, ABI2, POLR2K, NEDD8, VPS50, ZNF76, TOMM22, SPIB, SLC9A3, RBCK1, RPAP3, CACNG3, POLR3D, EIF4E3, BFSP1, SLC19A2, DSC3, F7, PRND, PDIA5, MIER2,
SNX18, OTUD6A, JPH1, KLHL41, CNOT4, STAT5A, SLC17A5, PALM3, SH3PXD2A, INHA, MTREX, SMURF1, PDE4DIP, TCEAL5, KRT36, CUX2, CYRIB, PDZRN3, EIF4EBP1, RDM1, SYAP1, TMEM50A, EDN2, IGF2BP3, UEVLD,
SOS1, FSCN1, BUD13, IRF2, NUDT16L1, CRISPLD1, CLDN19, RPH3A, LMTK2, CPS1, FBXO27, TAGAP, EMID1, CPA3, YPEL2, NOCT, C10orf71, HNF1B, CNIH2, RNF43, TLCD3B, GID8, MMP3, POLR3G, ARL15,
NEK8, PDIA6, ZNF282, P2RX1, DLG1, BCL7C, STMN2, ARHGAP10, VPS45, RNF212, CDK17, CDX1, STIM2, SNN, CYREN, INSR, KNSTRN, HCAR1, C19orf67, SYT1, ARB2A, ITPA, MFAP4, ARHGEF6, FIBCD1,
AKT1S1, CRTAM, MAP4K1, SPSB3, PRR14, QTGAL, HSD17B14, CDC40, H2BC17, KCNH3, GARIN5A, ANKRD12, TMEM138, TMEM131L, ABCC9, GUCY1A1, TRIM28, MAGEH1, EPYC, IL6, JMJD1C, SRM, ZFAND4, HAUS7, SUMO3,
ARHGAP32, ADRM1, SACK1H, FUBP3, CWC27, CHMP2B, GPHB5, RUNDC1, GINS1, CA8, CFAP74, TRPC6, TXNDC9, EVC, DENND4C, APLNR, FUT7, EHBP1, PTPRCAP, GPRASP3, ASF1A, SPATA2L, ADGRF3, KRT77, NR2F1,
SLF1, FAM199X, GAPDHS, ZDHHC24, GUCY1B1, PLAG1, IDI1, ABCE1, KCNA6, NUDT5, ADORA2B, TUBGCP6, HS6ST3, SEC22A, C11orf24, HEXD, MMADHC, TNIP3, SUGCT, TNFRSF19, WASHC5, MBOAT2, SLC4A11, FGD2, PURG,
FNDC7, C15orf40, NWD2, FBXO42, CTSK, BBS1, VPS13B, DNAJB8, PIGZ, MED30, RORB, PLA2G5, LRFN4, ZNF428, TAOK1, CAV2, LGI1, ZWINT, NCBP1, HOXB2, B3GALT1, HLF, PPP1R10, ITPRIPL2, ANKRD61,
NUP153, SNX9, CCDC198, PCDHB12, GATAD2A, FST, PPIB, CFAP276, CPNE5, CDC26, RMND1, KDM5B, CD28, ILRUN, SEC61A1, REM2, FYB1, CTDSPL, NETO2, SAMD7, PEX26, FAM171B, POLR2G, TCAF2, LCP1,
ASPNAT, CLP1, PPP1R35, ADAT1, RALBP1, NSD3, MCTP1, RABGAP1L, POU2F3, PDSS2, ANXA7, ABCD2, SKIC8, LIPG, NTM, TRA2A, IL17RA, AMZ1, PIERCE2, DPP10, RBM18, SIRPA, UBL4A, ORAI2, PRRG3,
VSTM2B, PROK2, CD2, ALG6, PKDREJ, RPP25, WRN, HMOX1, KIF21B, CEL, B3GAT1, FMC1, IMPG2, GNG3, MCM4, VOPP1, MTFR1L, PUSL1, PGK1, TSC22D1, COL19A1, RIPPLY3, DHX57, ZNF436, TRARG1,
COCH, BMP8A, CCK, MAK16, CASP8AP2, SCYL2, GRIN2A, DVL2, TBC1D31, VPS8, KIF15, MECP2, FYN, TBC1D14, TAF3, FBXO31, GTF2A1, NVL, IL34, RNASEH1, DENND1C, FUT4, FGA, CAPN3, THRAP3,
HOXA3, SDK1, C9orf40, PLXNA2, PLEKHA5, CDK5R1, HPCA, BRD2, LYSET, SYT16, NCR1, MTERF4, FBXO11, SP6

Low expression (372):
SERPINB2, QRICH2, CUZD1, SLC23A3, RHOF, TPH2, MAD1L1, C1orf56, FABP4, DHX35, TMX1, GFUS, DEGS1, TBKBP1, ADGRV1, NEU4, CERS2, METTL26, CBY3, SHISAL1, MYBBP1A, USP50, NOP56, TCF12, CHCHD2,
NFE2L3, TSPAN2, MYH14, ZNF689, HADH, HIGD1C, DHRS1, TPRA1, PACS2, PHGDH, ID1, CD81, GK, DOCK6, C11orf96, NACA, VPS53, MMP28, C1S, SCYL1, RHOBTB3, KLHL22, NDUFS8, ABCA9, INPP5B,
ELOVL6, STXBP3, GAREM2, TNFSF15, RCN2, MEIOC, WSCD1, IGDCC4, PSMC2, RASGRP3, BOLL, SQLE, OAZ1, UTRN, MAP1B, EXOSC1, CHORDC1, PEG3, TMPRSS12, LOC730159, OR13J1, SEMA3B, NTS, REG3G, BCAS1,
ANO6, NBAS, AMY2B, SPON1, CANX, JUP, VEGFD, ATP11A, PPFIA1, RPN2, TUBB3, UMPS, PNMA8B, ANXA2, GDF11, SCRIB, MOB3A, B3GALT5, HNRNPH1, SEMA6D, RGS7, GPAT4, RPS2, CD248, BCAP31,
SLC6A15, DENND5A, GPR161, CHMP6, PDE9A, DNAJC18, IGFBP3, CRTC3, GFRA1, MGRN1, TULP4, TECR, TAS2R31, GSDME, RBM14, TMEM163, YDJC, DNASE1, SMIM20, UNC5B, RPSA, POP4, CRAMP1, DPYSL3, CLASP2,
NHERF2, RABAC1, TLE2, MAP7D1, PSMA6, RPS27A, NR1H4, TPST1, CDH2, RIC8A, GRK1, MRPS7, SLC18A1, OSBPL9, OSBPL7, RPL14, MTSS2, PITPNM1, SURF1, ELMOD3, PNKP, ZDHHC3, STK11, MTMR4, CRYZL1,
ECE2, F2R, HSD17B12, SPAG1, DBNDD2, ATP10B, PAGR1, DGKA, N4BP2, MAP3K4, PLEKHH1, DPP6, PROM1, OLIG1, RAB11A, ING5, OR6S1, C19orf38, BRCA2, TFPI2, CDH24, GRINA, SLC44A2, PELP1, ALDH5A1,
CTSC, CLDND2, SC5D, TCF25, CCDC6, ANXA9, RPL4, CRY1, FUNDC2, ISCA2, IL4I1, CD99L2, MLST8, OR1N2, PCDHB1, GRB10, TAF9, SEC61G, CCT4, UPF1, NSF, HDAC11, BCCIP, RYR3, PLEKHB2,
FLNA, RRP15, SOX10, ARHGEF10, MCM6, PTDSS2, TCF7L2, SPEM1, TMEM247, SQSTM1, KRT8, TATDN2, PLXDC2, ZNF622, UCKL1, CORO1C, PLOD1, SETD7, SOS2, ATN1, PAIP2, NIPSNAP2, ADCY8, SPTSSA, TMOD2,
SELENBP1, C1QL2, KIDINS220, ST3GAL1, ORAI1, DDX24, CLSTN3, NIPSNAP1, HGH1, SCML4, RPS26, TTYH2, GAS2, UGT8, TBC1D9B, POLR2M, NCOA7, MAG, RAD21, KLKB1, UQCRFS1, LRIG1, TAFAZZIN, RND3, NDUFB8,
HECTD4, FASTK, PRRC2C, SOX13, TIMP4, ZNF496, MORF4L1, PPM1N, FH, ADRA2B, ABCD3, PRR18, COX6B1, CD44, CRELD1, DGAT1, CFDP1, KIF2A, MAJIN, ANK1, ISYNA1, IGFBP7, SLC4A7, VAC14, RAMP2,
CRYAB, MICB, UBE2L3, ATP6V1C1, PGAM1, MYO1G, MR1, PCSK6, SUCLA2, ZKSCAN1, CSF1, CUEDC2, BCAM, BMP2K, BCL2L1, MBP, CEPT1, PIGQ, INTS3, MAPRE3, PIAS2, PHC3, S100B, RAB4A, GATM,
CA2, CUL3, MOG, SLC35A5, SERINC5, ZNF219, ABCB10, LAG3, ATP2B3, CREBZF, INSIG1, ZEB1, SPG7, ATP5F1C, CLEC12A, AGTR2, IDH3A, SLC20A2, PRCC, CCDC47, PIK3C2B, CST6, KCNJ13, ILK, MRPL20,
PACSIN2, PIGH, RNF14, S100A16, RASA1, MTRES1, RAP1GAP, ACAT1, MAN2B2, LAMTOR4, RHPN2, LCN2, ANKRD22, NFAT5, GOLGA7, PSMB11, SNRPN, WWOX, ATP6V0E2, RPS15A, TMBIM1, ALDH2, RPL7A, SH2D6, LRP2,
DRC7, ITM2B, DCLK2, CNOT6, ARHGEF17, CLDN1, PLEKHG3, CD34, CIDEC, RTP2, PREPL, ARHGAP36, MOK, HS6ST2, NDUFA3, LRPPRC, CASP4, NICN1, TPPP3, RET, PIK3R3, PJA1

Gene set: Primary motor area, Layer 1
